Organism: Homo sapiens
Source: Gene Ontology annotations
Aspect: molecular function
Evidence codes: IMP mutant phenotype

Genes annotated directly (1):
- THUMPD3 (THUMP domain 3 tRNA guanosine methyltransferase): enables, IMP PMID:34669960

GO term: tRNA (guanine(7)-N2)-methyltransferase activity
Catalysis of the reaction: guanosine(7) in tRNA + S-adenosyl-L-methionine = H+ + N(2)-methylguanosine(7) in tRNA + S-adenosyl-L-homocysteine.
Identifier: GO:0160118
Parent terms: is a N-methyltransferase activity; is a tRNA (guanine) methyltransferase activity
